Vulpes macrotis: curated Gene Ontology annotations
Source: UniProt-GOA
Evidence codes: ISS sequence or structural similarity

mitochondrial inner membrane (cellular component, GO:0005743)
- MT-CO2 (Cytochrome c oxidase subunit 2): located in, ISS

respiratory chain complex IV (cellular component, GO:0045277)
- MT-CO2: part of, ISS

cytochrome-c oxidase activity (molecular function, GO:0004129)
- MT-CO2: enables, ISS; contributes to, ISS
